Set: PMC5678157-41598 2017 15347 MOESM4 ESM.xls-hESCs Vs HFF up-Unnamed 0
Species: Homo sapiens
Database: Enrichr library Rummagene signatures
Study: PMC5678157
Set type: gene sets mined from supplementary tables of open-access papers
Resource: https://rummagene.com/

Labelled up (26):
ATP6V0A2, NDUFB6, VDAC1, ATP5PD, COXFA4, NDUFC2, SLC25A5, COX15, ATP5F1C, ATP5ME, MDH2, UQCRFS1, UQCRFS1P1, NDUFB10, VDAC2, UQCRQ, BSG, NDUFA9, COX4I1, ATP5MF, NDUFC2-KCTD14, ATP5MG, CYC1, UQCRC2, ATP5MGL,
SLC16A1
